microRNA set: myelin sheath
Species: Homo sapiens
Database: miEAA, miRPathDB GO Cellular component mature

microRNAs (6):
- hsa-miR-133a-3p
- hsa-miR-205-5p
- hsa-miR-206
- hsa-miR-29a-3p
- hsa-miR-29b-3p
- hsa-miR-29c-3p
